GO term: positive regulation of 3'-UTR-mediated mRNA stabilization
Species: Rattus norvegicus
Database: Gene Ontology annotations
Description: Any process that activates or increases the frequency, rate or extent of 3'-UTR-mediated mRNA stabilization.
Identifier: GO:1905870
Synonyms: positive regulation of 3'-untranslated region-mediated mRNA stabilization; up regulation of 3'-untranslated region-mediated mRNA stabilization; up regulation of 3'-UTR-mediated mRNA stabilization; up-regulation of 3'-untranslated region-mediated mRNA stabilization; up-regulation of 3'-UTR-mediated mRNA stabilization; upregulation of 3'-untranslated region-mediated mRNA stabilization
Parent terms: is a positive regulation of gene expression; is a regulation of 3'-UTR-mediated mRNA stabilization
Regulates: positively regulates 3'-UTR-mediated mRNA stabilization
Aspect: biological process
Evidence codes: IEA electronic annotation; ISO sequence orthology; ISS sequence or structural similarity

Genes annotated directly (2):
- Elavl4 (ELAV like RNA binding protein 4): involved in, ISS; ISO
- Tent4a (terminal nucleotidyltransferase 4A): involved in, IEA; ISO

Genes annotated directly: involved in, ISO (5):
- Arid5a (AT-rich interaction domain 5A)
- Larp4b (La ribonucleoprotein 4B)
- Qki (QKI, KH domain containing RNA binding)
- Rbm24 (RNA binding motif protein 24)
- Tent4b (terminal nucleotidyltransferase 4B)
